# Epithelial cells, Pancreas

Organism: Mus musculus
Source: singleCellBase
Tissue: Pancreas

Markers, PMID 30254276 (1):
- Cdh1 (cadherin 1)

Markers, PMID 30366930 (1):
Epcam

Markers, PMID 33007300 (8):
- Postn (periostin, osteoblast specific factor)
- Vim (vimentin)
- Twist1 (twist basic helix-loop-helix transcription factor 1)
- Zeb1 (zinc finger E-box binding homeobox 1)
- Hgf (hepatocyte growth factor)
- Etv1 (ets variant 1)
- Snai2 (snail family zinc finger 2)
- Tnc (tenascin C)

Markers, PMID 31335328 (6):
Cdh1, Cldn3, Epcam, Gjb1, Ocln, Tjb1

Markers, PMID 31911451 (1):
Krt19

Markers, PMID 31932696 (4):
- Cftr (CF transmembrane conductance regulator)
- Epcam (epithelial cell adhesion molecule)
- Krt19 (keratin 19)
- Spp1 (secreted phosphoprotein 1)

Markers, PMID 31932696 (4):
Gcg, INS, Krt19, Epcam

Markers, PMID 29550076 (1):
Krt19

Markers, PMID 32882403 (4):
- Krt8 (keratin 8)
- Lgfbp7
- Col1a1 (collagen, type I, alpha 1)
- Krt19 (keratin 19)

Markers, PMID 32908137 (3):
- Krt19 (keratin 19)
- Sox9 (SRY (sex determining region Y)-box 9)
- Epcam (epithelial cell adhesion molecule)

Markers, PMID 32976774 (2):
Sox17 Tjp1

Subtypes: Epithelial mesenchymal transition; Exocrine cells; Endocrine cells; Pancreatic ductal epithelial cells; Stomach epithelial cells
Papers: Lineage dynamics of murine pancreatic development at single-cell resolution | IL1-Induced JAK/STAT Signaling Is Antagonized by TGFbeta to Shape CAF Heterogeneity in Pancreatic Ductal Adenocarcinoma | Mesenchymal Plasticity Regulated by Prrx1 Drives Aggressive Pancreatic Cancer Biology | Cellular heterogeneity during Mouse pancreatic ductal adenocarcinoma progression at single-cell resolution | Regulatory T cell depletion alters the tumor microenvironment and accelerates pancreatic carcinogenesis
